Organism: Mus musculus
Source: miEAA, GO Annotations indirect mature

microRNAs (12):
- mmu-miR-126a-5p
- mmu-miR-17-5p
- mmu-miR-1912-3p
- mmu-miR-210-3p
- mmu-miR-3065-5p
- mmu-miR-344d-3p
- mmu-miR-344e-3p
- mmu-miR-410-3p
- mmu-miR-425-5p
- mmu-miR-669a-3-3p
- mmu-miR-669a-3p
- mmu-miR-669o-3p

microRNA set: epithelial-mesenchymal signaling involved in prostate gland development (GO:0060738)
